Organism: Homo sapiens
Source: Harmonizome dataset HMDB Metabolites of Enzymes
Set type: metabolite
Association: protein-metabolite associations by manual literature curation
Measurement: association by literature curation

Genes (34):
MOGAT2 MOGAT3 MOGAT1 CEL APOA1 APOC3 PLB1 CPT1A CES1 APOA4 DGAT2 LIPA CPT2 APOA5 CD36 PNLIPRP2 MTTP APOB P4HB APOE LIPF LIPC PNLIP LIPE PNPLA3
LIPG CETP MGLL CPT1B PNPLA4 DGAT1 LPL SLC27A1 PNLIPRP1

Gene list: TG(22:5(4Z,7Z,10Z,13Z,16Z)/22:6(4Z,7Z,10Z,13Z,16Z,19Z)/22:5(4Z,7Z,10Z,13Z,16Z))
Link: http://www.hmdb.ca/metabolites/HMDB55133
